RP6-24A23.7
Homo sapiens, miEAA, NPInter precursor

microRNAs (12):
- hsa-mir-24-1
- hsa-mir-6766
- hsa-mir-196a-2
- hsa-mir-98
- hsa-mir-6838
- hsa-mir-448
- hsa-mir-181c
- hsa-mir-107
- hsa-mir-181d
- hsa-mir-6807
- hsa-mir-6124
- hsa-mir-30c-1
